Organism: Homo sapiens
Source: Harmonizome dataset GWASdb SNP-Disease Associations
Set type: disease
Association: gene-disease associations by manual GWAS curation
Measurement: genetic association by data aggregation from genome-wide association and other genetic association studies

Genes (2):
TNRC6B BET1L

Set: uterine fibroid
A benign tumor derived from smooth muscle tissue, also known as a fibroid tumor. They rarely occur outside of the UTERUS and the GASTROINTESTINAL TRACT but can occur in the SKIN and SUBCUTANEOUS TISSUE, probably arising from the smooth muscle of small blood vessels in these tissues.. A benign smooth muscle neoplasm arising from the body of the uterus. It is characterized by the presence of spindle cells with cigar-shaped nuclei, interlacing fascicles, and a whorled pattern.|An uncommon benign neoplasm arising from the bone. It is characterized by the presence of spindle-shaped or stellate chondrocytes, a lobulated growth pattern, myxoid stroma formation, and sometimes multinucleated giant cells. It has been associated with chromosomal rearrangement of 6q13 and 6q25 bands. The most common clinical symptom is mild, localized pain. (Experimental Factor Ontology, EFO_0000731)
Link: http://jjwanglab.org/gwasdb/gwasdb2/gwasdb2/go_trait/DOID:13223
